# 5'-3' exonuclease activity

Organism: Homo sapiens
Source: Harmonizome dataset GO Molecular Function Annotations 2025
Set type: molecular function
Association: gene-molecular function associations from curated gene annotations
Measurement: association by literature curation

Catalysis of the hydrolysis of ester linkages within nucleic acids by removing nucleotide residues from the 5' end. (Gene Ontology, GO_0008409)

Genes (13):
- CPSF3 (cleavage and polyadenylation specific factor 3)
- DCLRE1A (DNA cross-link repair 1A)
- DCLRE1B (DNA cross-link repair 1B)
- DCLRE1C (DNA cross-link repair 1C)
- DCP2 (decapping mRNA 2)
- DXO (decapping exoribonuclease)
- EXO1 (exonuclease 1)
- EXOG (exo/endonuclease G)
- FAN1 (FANCD2 and FANCI associated nuclease 1)
- FEN1 (flap structure-specific endonuclease 1)
- TRIR (telomerase RNA component interacting RNase)
- XRN1 (5'-3' exoribonuclease 1)
- XRN2 (5'-3' exoribonuclease 2)

Link: http://amigo.geneontology.org/amigo/term/GO:0008409
